MAPK8
Homo sapiens, Harmonizome dataset Hub Proteins Protein-Protein Interactions

mitogen-activated protein kinase 8. The protein encoded by this gene is a member of the MAP kinase family. MAP kinases act as an integration point for multiple biochemical signals, and are involved in a wide variety of cellular processes such as proliferation, differentiation, transcription regulation and development. This kinase is activated by various cell stimuli, and targets specific transcription factors, and thus mediates immediate-early gene expression in response to cell stimuli. The activation of this kinase by tumor-necrosis factor alpha (TNF-alpha) is found to be required for TNF-alpha induced apoptosis. This kinase is also involved in UV radiation induced apoptosis, which is thought to be related to cytochrom c-mediated cell death pathway. Studies of the mouse counterpart of this gene suggested that this kinase play a key role in T cell proliferation, apoptosis and differentiation. Five alternatively spliced transcript variants encoding distinct isoforms have been reported. [provided by RefSeq, Jun 2013] (NCBI Entrez Gene Database, 5599)

Link: http://www.ncbi.nlm.nih.gov/gene/5599
Set type: hub protein
Association: protein-hub protein associations from aggregated protein-protein interaction data
Measurement: association by data aggregation

Genes (346):
AAK1, ABCB9, ABL1, ADCY6, ADD2, ADRB2, AFAP1, AFF4, AHNAK, AIMP1, AKAP1, AKT2, ANAPC1, ANK2, APBB2, APLP2, APP, AR, ARHGDIA, ARID1A, ATF2, ATN1, ATXN7, BACH1, BAD,
BCAR1, BCL2, BCL2L1, BCL2L11, BCLAF1, BID, BLM, BMF, BPTF, BSN, BUB3, CACNB4, CALD1, CASKIN1, CASP10, CASP3, CASP8, CAST, CCNT2, CDC23, CDC25B, CDC25C, CDC27, CDC42, CDK1,
CDK12, CDK13, CDK16, CDKN1A, CDKN1C, CDKN2A, CEBPA, CEBPB, CEBPE, CEP43, CHEK2, CHRM2, CIC, CLASP1, CNOT4, COIL, COPS2, CRK, CRKL, CTBP1, CTNNA2, CTNNB1, CTNND2, CUL3, DAB1,
DAXX, DCLK1, DCX, DEAF1, DES, DLGAP2, DNM1, DPYSL2, DUSP1, DUSP10, DUSP14, DUSP16, DUSP2, DUSP22, DUSP3, DUSP4, DUSP5, DUSP6, DUSP7, DUSP8, DUSP9, DYNC1LI2, EEF2, EEF2K, EHBP1,
EIF4G1, ELF2, ELK1, ELK3, ELK4, ELP1, EPS8L2, ERBIN, ESR1, ESRRA, ETV1, EWSR1, EZR, FADD, FAS, FASLG, FBXO38, FLII, FOXO4, FUBP1, FZR1, GEMIN5, GJA1, GOLGA2, GSK3B,
GSTP1, GYS1, H2AX, H3-3B, HDAC1, HDAC6, HDAC9, HDGF, HNRNPF, HNRNPH2, HNRNPK, HRAS, HSF1, HSF4, HSPA1A, HSPA1B, HSPA1L, HSPA2, HSPA6, HSPA8, IKBKG, IL27RA, IRAK1, IRF2BPL, IRF3,
IRS1, IRS2, IRS4, ISL2, ITCH, ITSN1, JDP2, JKAMP, JUN, JUNB, JUND, KCNMA1, KDM5C, KLF16, KRT8, LAT, LEF1, LIMD1, LMNA, LRRFIP1, MAD1L1, MAFB, MAP1B, MAP1S, MAP2K1,
MAP2K4, MAP2K7, MAP3K1, MAP3K11, MAP3K2, MAP3K5, MAP3K6, MAP3K7, MAP4, MAP4K4, MAPK1, MAPK14, MAPK3, MAPK8, MAPK8IP1, MAPK8IP2, MAPK8IP3, MAPK9, MAPKAP1, MAPKAPK2, MAPKBP1, MAPT, MARCKSL1, MATK, MCL1,
MECOM, MEF2A, MEF2D, MICALL1, MKNK2, MSN, MYC, MYT1, NASP, NCOA3, NDEL1, NEFM, NF1, NFATC1, NFATC2, NFATC4, NFE2, NFIA, NFIB, NFIC, NMT1, NOP2, NPM1, NR3C1, NR4A1,
NUP214, PAK5, PAK6, PAX2, PCDH1, PDPK1, PHC3, PIK3R1, PLA2G4A, PLEC, PLK2, POFUT4, POGZ, PPARG, PPM1J, PPP1R1B, PRDM2, PRICKLE3, PRKCD, PRKCE, PRKCQ, PRKD1, PRKDC, PRRC2A, PSMD4,
PTPN5, PTPN7, PTPRR, PTTG1, PXN, RAC1, RAC2, RAC3, RAD18, RAP1A, RAP1B, RAP1GAP, RARA, RASSF1, RBM15, RBMX, REL, REST, RET, RHOA, RNMT, RPS6KA3, RPS6KB1, RREB1, RTN4,
RXRA, S100A11, SCML2, SERPINB3, SERPINB4, SF3B1, SFN, SH2D3A, SH3BP5, SHC1, SIRT1, SLC2A4, SLC41A3, SMAD2, SMAD3, SMAD4, SMARCC2, SNCA, SNCG, SNN, SNRNP70, SOX11, SP1, SPAG9, SPAST,
SPI1, SPIB, SRC, SRRM2, SRRT, SSBP4, STAT1, STAT3, STAT5B, STAT6, STK4, STMN1, STMN2, SUGP2, SYMPK, SYN1, TAB1, TAF3, TFCP2, TLK2, TMEM245, TNFRSF10B, TNFRSF1A, TNFRSF1B, TNFSF11,
TOPORS, TP53, TP53BP1, TP73, TPD52L2, TPPP, TRAF6, TWIST1, UBR1, UIMC1, VRK2, WDR62, WWOX, XRCC6, YWHAB, YWHAH, YWHAZ, ZC3HAV1, ZEB1, ZMYM2, ZNF516
